SRF (serum response factor) (part 2 of 4)
Homo sapiens, TFLink, small- and large-scale evidence

Targets, continued:
SERGEF, CENPH, LYSMD2, TCL1B, DLGAP2, CNOT11, POMZP3, EDEM3, FBXL17, RPL13A, EIF5A, CFAP92, EXOC6, PACSIN2, RUFY2, KCNG3, NDUFA3, ATE1, C19orf25, CCDC83, PCBP4, PIGT, PAX6, SLC17A6, ZNF471,
SLC25A20, PHKB, SLC30A9, CENPI, WHR1, COL4A4, TMEM132A, PCDHAC2, FBLIM1, TMEM218, GPM6B, IGKV6D-41, MMP2, ICMT, CIB4, RPAP3, HAUS4, UCK2, BMP1, PGAP3, DDX28, APOA5, SLC26A11, ALDH1L2, COQ8A,
DCLRE1B, DNAJC25, WDR19, SOX17, RPS6KA4, ANAPC4, MAD1L1, IRX2-DT, RRN3, MECR, RBM28, AARD, KRABD5, RWDD4, PMS2, RBBP7, KCTD8, SLC5A9, PRICKLE1, MBTPS2, CHRNB4, CNTN3, BCL2L2, ALDH3A2, NFKBID,
MICU3, PPEF1, MB21D2, ACSL3, NDST3, ZNF808, MYPN, CTSD, PRMT6, ZNF623, ZPR1, PJA1, EGFLAM, ST6GALNAC4, TOR4A, PSMC3, ENOX2, MPG, PCDHGA6, BATF, SBK1, DBF4B, ERMARD, CCDC159, MLF2,
IMPDH1, MTHFS, GPX3, FUOM, SLC4A8, RAB21, ZNF627, ERCC8, VPS9D1, THY1, NDUFB10, SFT2D3, EHMT2, SYNPO, LST1, INO80D, EXOC1L, STARD13, GHITM, UNC119, FSTL5, MAP3K8, ADGRE2, HMGA1, TIE1,
IER5L, CDYL2, EFHC1, BCO2, IL21R, POU2F3, LAMP2, CSAD, JMJD6, RPL12, HDAC7, GAD1, DSP, FASTKD2, STK16, RPS25, CDK1, TEAD1, ZSCAN29, HRH3, PCNX2, GOLIM4, IL12A, EIF4E, PYM1,
EXOC2, RBM8A, CPVL, GADL1, MPZL3, DHRS12, ZNF624, HNRNPD, RAB15, SCAND1, C1S, PANK4, COL19A1, CYP2U1, ZNF121, RAB5B, TNFSF4, FAM162B, SUDS3, NEU4, TMA7, GK5, PLD1, GLOD4, EPB41,
SCRN3, RUNX3, GYPC, PTPN12, ZZEF1, ZNF460, MSRB2, GOLGA5, CD86, UBAP1L, FZD6, TRAV18, INSYN2A, DDX42, G6PC3, TMCO4, C19orf47, ODF2, TRIM38, NKX2-1, C16orf46, TRUB1, CHCHD5, DDB2, CGNL1,
PRRC2A, PLCL1, MBD4, HS3ST2, TRUB2, HIF1AN, BMS1, RFX2, SET, ARHGAP27, PSEN1, MXD3, OSBPL7, IFITM2, RDH11, PSMB6, ERP27, MTCH1, RIMS4, CLDN10, CDC26, TRPM8, CAMSAP1, SLC25A4, USH1G,
CDC20, CACNG7, CASTOR1, SLC35B3, PTPN2, STK11, PIGW, SLITRK4, PCDHB13, NBEA, MPHOSPH10, HHAT, REV1, LSS, HJV, FIBP, TPP1, BRD9, NSD3, IGHV1-24, NUFIP1, PJVK, CEP104, WNT9A, TRAV8-7,
TLCD5, PPP1CB, RCAN2, CHCHD10, UNC13B, ICE2, AKAP7, PEX5L, PBX3, KCP, PAWR, CHIT1, SPRING, MRPS18B, MXD1, GPRIN1, TIMMDC1, POLR2E, IL13RA1, PCDHGA7, UQCRH, TMEM14B, EFNA3, PANK3, ZNF517,
CASP3, PARP4, TIMM17B, CREB3L1, TTLL12, PRMT3, UBL3, ELMOD2, CEP152, UQCC3, RGS12, PCSK6, GADD45GIP1, OLIG3, UBE2A, THTPA, ACOX1, RGS10, AP3S2, GDPD5, CARD8, PIAS1, ITGA9, WDTC1, JAG2,
STX18, ZFP37, SELENOT, SLX9, NGEF, EHHADH, CCL8, SARNP, CCDC59, DGLUCY, DLG3, CPQ, LOXL4, RBM15, TENM3, MEMO1, PPP1R3B, TMEM117, EMP1, KCTD15, PIP5K1C, NKAIN3, PALM, ASPHD2, GTPBP1,
MTERF2, LCN2, ANKRD20A2P, MFF, CHAC2, ENPP3, MRPS2, LTAP1, TTC32, IGLV4-3, DENND4B, SFTA2, SACK1B, AQP3, PPP6R2, TRMT5, MTNAP1, E2F5, MTF1, WDR53, PCDH1, VARS2, RASA2, SDCBP2, ID4,
DIABLO, MYT1L, UBE3D, LEFTY1, LURAP1L, ZNF326, TMX1, TUBB4B, TRAPPC9, MARCHF8, MEN1, UBP1, RIC8A, FBXO22, RBM6, TTC39B, C5orf63, TSPEAR, ST6GAL2, PLCG2, ARV1, ZNHIT2, FZD1, GPHRA, ANK3,
TMEM127, FAM76A, NR2F1, TIMM10B, FERMT2, FN1, UBE2D3, PRKACB, SLC29A1, IFT46, CD53, HNRNPH1, RND1, PNPLA4, LY6G5C, LHX9, SYT11, CRYBG2, GALNT10, RESF1, TZMP1, PCDHGA9, EIF5A2, KLHL12, C5orf15,
CEACAM19, MROH5, GMIP, GORASP1, ANKIB1, SEMA3E, ZFX, ZMYM1, ST20, CLEC2D, SCYL3, PSMA5, OSBPL1A, ZNF12, TCHP, DDX18, RPAP2, GLI1, PIGY, H6PD, EMX1, C4orf36, RYBP, ZC3HC1, DAZAP1,
ZIC2, LEF1, CCDC15, TOP6BL, TNNI3, DGCR2, MYL5, LSM14B, ACYP2, ZFP69, KIAA0586, GTF3C1, APBB2, MGST1, CYP2R1, SLC2A4RG, TONSL, KLHDC8B, CRHR1, COX8C, HEMK1, FLI1, SMIM14, PCGF2, ZNF599,
SRRM3, FMOD, COMT, MTG1, PSPH, DBR1, NPC2, TTLL7, CSHL1, RNF123, KRT5, PHC3, TSPAN17, CRIP3, PPM1M, CIPC, DHX35, RPL22L1, FGF12, GAK, GSK3A, SERBP1, RPL28, ZNF384, GLIPR2,
ZNF689, MTMR12, ANKRD44, AEBP2, RPS15A, AATF, ADARB1, C6orf132, TMEM253, SEZ6L, SLC10A3, ERN1, RIT1, IPPK, INPP1, TTC21A, ATP8B4, SAXO4, DPH7, ZNF669, CRABP1, DENR, BBIP1, MID1, TSNAXIP1,
SACS, FAM228B, PTH2R, WIPI2, SLC25A51, GP6, TRAPPC13, ZDHHC13, RTEL1, MAF1, MORC4, FKRP, ZBTB26, PIH1D2, TMEM167A, PIK3R2, KANSL1, DCAF1, APLNR, CCS, VARS1, DHRS9, QSOX1, MAB21L4, TM4SF1,
TRIM13, EMC8, NEDD4L, PRKACG, ZNF425, MCTP2, GSTM4, TM6SF1, POU6F2, MMP15, FOXS1, C5orf22, CMPK1, GGACT, PET117, RAB11FIP5, SPAG9, ZNF675, TXNIP, ACSL1, NDUFS8, STX1B, PRKAG1, ACAD9, HLA-A,
MRPL21, UBE2M, FXYD6, RERGL, TXNRD1, C14orf119, PCNX4, ITGB5, LYSMD3, DYNLT1, FOXRED2, PCCA, NPAT, DEGS1, SFXN5, GRPR, STK4, GPC5, RTTN, CFAP52, RBM26, UBE2D1, ZNF740, GPHA2, HDAC1,
CES3, HDAC10, R3HCC1, MPV17L, NEDD1, INTS8, RPL14, GBP1, ATF3, C1QTNF5, OTOA, ANKRD13C, DENND6A, RBM7, DDX60, PCDH9, ASPHD1, TUBGCP6, RFNG, CFAP54, PHAF1, DNAJC5, CFAP97, AP4S1, CLPSL2,
RRP1, SDC1, DHX34, RAPGEF5, B3GALT5, ACOX3, TNPO1, POLI, FASN, TMEM87B, TMEM52, LSM4, WT1, ZNF117, IGF2BP3, HS1BP3, DISP3, SLC35E2A, PSMD14, FBXO28, BHLHE40, MKI67, ZNF470, IFNAR2, STK17B,
ANGPTL2, ZNF135, ZNF184, GOLGA3, KIF1C, FBXL14, ABCE1, IGF2BP1, OSBP2, INTS4, SNU13, ZNF649, DTL, ANXA5, DEPDC7, HPS6, ZNF552, SPAG7, ANKZF1, SLC25A48, PRKRA, TCF3, ZNF461, ACSS2, CELF2,
MGRN1, PEX11G, ZNF836, CHRNA3, COQ10B, MDH2, ASF1B, COA6, SELENOW, FAM171B, ZNF638, TUBGCP4, PCNX3, CCDC28A-AS1, PDCD11, SLC38A5, FUCA1, PDE3B, KCNMB4, RETSAT, BFAR, CKAP2L, ASNS, ZNF655, WNK2,
SYVN1, GFRA4, RRBP1, STRIP2, ZNF433, MLST8, CITED2, PSMD13, DNAAF1, STIMATE-MUSTN1, IFT52, UFSP1, MARCHF3, MBTD1, TMEM130, ADAM17, RBPMS, GALNS, LTBP1, DKK1, MIF, RNF6, LASP1, KRT81, RABL6,
WRN, PDZRN3, PSAP, SNRPN, USP42, MEIS1, ARHGEF18, ZNRD2, CNTNAP3C, PROM2, HNRNPM, CCDC137, TAF7, HACD3, TMEM187, EIF3I, ASCC2, SP9, ZNF251, FANCA, TAOK1, DBT, CCKBR, SPEN, SCN3A,
TAF1A, CDK14, KRT10, MPP2, SH3BP4, UGCG, SLC35F1, ZNF491, ABCF3, DUSP3, ARHGAP21, TMEM42, NFYA, CCDC85A, E2F1, INTS15, PRRT2, SARS2, EMC7, RAB1A, TMEM255B, ALG8, SH3BGRL3, MRO, CDKL5,
IDH3G, LGALS8, UBA6, ZC4H2, TMEM62, CDK16, PENK, TRIM45, GPR37, ACAD8, KBTBD3, PITRM1, ATOX1, ZDHHC14, TENT4A, FNIP2, PLIN5, FAM171A1, USP16, AIP, POLDIP2, MATCAP2, C2orf68, OPHN1, MRPS26,
DRC5, GSN, ZNF282, ATIC, NPY1R, THSD8, BUD13, EXOSC7, PERCC1, RGL1, GABRB2, PAXIP1, TTC24, PGP, SLC30A1, RPS9, MCTS1, C11orf71, ZNF581, CXCL12, PANK1, ZNF263, SCGB2B2, SLC7A2, HES6,
SLC26A5, POLR2L, FEM1B, FOXQ1, NHSL2, ARL13B, BAD, CISD1, MUC1, RPGR, CIAPIN1, UNK, BOLA3, LTBR, DGKA, SLC25A30, ABT1, RPLP1, DOK4, CTNNBL1, BTAF1, LMO1, RAB3A, EPHA4, RSPRY1,
WNT10A, RPL31, CCDC184, TRPM3, LMNB1, SLC25A37, TP53, CERKL, EED, RAB17, PIGM, FBXO5, TIMELESS, GTF2IRD1, SP7, NUP62CL, ZNF182, ANGEL2, PRTN3, TRIM16, CHST7, TNS1, HPCA, CPED1, ABCA5,
MICB, CRELD1, HTRA2, NQO1, PHB1, SUCLG1, SURF6, BPGM, RTKN2, TRIM24, NOB1, GGT6, HGSNAT, SCUBE3, YBX1, TFAP2C, GPR156, TMEM135, PRPF8, CLDN11, NIPAL1, GPATCH4, COQ5, ARL1, PPP1R21,
MS4A14, SLAMF7, MICU2, SPOPL, KRTCAP2, EAF2, DNAJB1, TMEM260, TRIOBP, IL23A, DTNA, CLINT1, TNFRSF19, MYO5B, LARP1, ITPR1, TLR10, PIP4K2C, ELAPOR1, NT5C3B, FLT1, HACL2, CLBA1, CRPPA, CHRNA7,
PRKD2, ANKRD62, RFC1, HTATSF1, ATXN2, PNISR, ZNF564, NAT1, BEND6, KDR, YAF2, RPL5, ZBTB8A, PSKH2, IRF2, LMBR1, TRAJ20, ADAMTSL5, AREG, C19orf12, AGPAT3, SMOC1, PTPN4, RGMA, FXYD3,
YIF1A, DRD1, RMDN3, NECAB2, CAMK2B, AP2M1, MXRA8, MAP2K1, ZKSCAN4, ZNF226, TSPAN18, KIF2C, PCDHGB3, PLLP, MRPS22, NDUFB7, TDRD7, DCP1B, ABHD12, PSENEN, CAMK2D, INO80E, PLCD1, CENPX, FAM135A,
TLK1, SURF1, CFL2, RABEPK, CEP57L1, TSLIG1, ASB1, JAKMIP1, SIK3, PLEKHG3, MRPL33, PRDM1, CLU, NARF, MADD, NSUN7, SYTL1, MANBA, ST7, SLPI, ARPIN-AP3S2, SRSF10, BCAM, NDFIP1, HOXD10,
MELK, GFPT2, PON2, VEZF1, MEPCE, LPIN1, CCT6A, KAT6A, PAK1IP1, PABIR2, SCFD1, TRAJ35, DGCR6L, CBR4, GOLM2, CCNH, ZCCHC8, SERPINA7, ADAMTS3, RAB11FIP4, AMPD3, EPB41L4B, NPAS3, QTRT2, TSLIG3A,
MRPL46, ZNF174, TBC1D16, DCAF13, STUM, ZC3H12A, SIRAL2, ORAI2, GPR162, GTF2E1, POP5, DTWD2, SLC41A3, SPESP1, ERBB2, CRTC1, RCBTB1, CKLF, BAIAP3, THYN1, GPI, CDK5, PSORS1C1, UBTD2, ING4,
SLC25A33, CCHCR1, SETX, PDIA4, MTBP, LONP1, MAP3K2, ATP11A, THAP7, MYB, GUF1, TRAV25, TBX18, NCEH1, CD24, CABP1, MAGEB16, MRPL14, MARK2, PES1, IRAK1, FNTA, RASGEF1A, RPTOR, ARMCX4,
GRAMD4, COL11A2, WEE1, C2orf69, ZNF697, NECAP1, XRCC2, EIF4E2, FRMPD4, ARK2N, ZNF853, MCRS1, BRINP2, CAMTA2, E2F8, OAZ3, NUP98, DHODH, TSPAN16, UBE2Q1, WDR20, EMC10, RPP30, FRMD5, CYBC1,
DCAF6, SHISA9, TSC22D2, HEATR6, SRGAP3, POP4, CSTPP1, TBC1D25, PBK, VAMP8, ISLR2, ZDHHC4, HES7, LHPP, MARCHF7, ZNF500, CTTNBP2NL, SLC60A1, CCDC24, ZNF223, TNFRSF11A, CDKN1A, TSPAN11, CBX2, CBY1,
EXD1, NUBP2, STAB2, CTNND1, GRAMD1C, TGFA, TRIB3, C22orf23, FOXK2, C2orf15, CCDC177, SUZ12, MISFA, ARL15, MORF4L2, PRCC, CD2BP2, KCNN1, ALG9, SP140L, FAM217B, RECQL, ST8SIA6, LIMK2, SPC24,
NR3C1, GTF2E2, PRIM1, CDC42BPA, TENT5B, LRRTM4, ADNP, MAFA, SNRK, LRRC27, THOC5, KIAA1586, CLIC1, DCUN1D5, SHTN1, MCPH1, DLK1, SETD5, EID2, ZBTB42, NDUFAF1, MT1F, TIGD1, TRAJ10, MCM2,
KCNN4, SIX4, TMPPE, IFTAP, FBXO47, MAK16, ZNF112, HSBP1L1, ZEB2, SPIN2B, DYNC1I1, TNFSF9, MMP25, TMED2, RILP, RPS20, SPG11, CAT, POC1B, IBA57, RPL37, QPCT, SMIM29, RRAGA, MRPS17,
CSRNP2, PRSS23, OTOR, PRKX, CYB5B, PARP1, IGLV2-33, UCHL1, BOD1L1, KANK3, TPI1, PMPCB, EPG5, ZNF317, ACBD7, INPP5D, GDE1, PPP2R5A, KIF1B, ABHD15, BOP1, TULP2, THAP3, STPG2, SLC36A1,
ADCY6, THAP4, FAM169A, C1QBP, TP53BP1, QNG1, CLCN3, PABPN1, WNT4, COIL, FUBP1, RWDD2B, SLC2A5, DENND1B, UNC5CL, MAP3K9, RC3H1, ZNF148, VRK2, RAPH1, STXBP1, SMAD4, PPT2, MED29, PHGDH,
MRPL50, PDE1B, GBA1, UCK1, LGR4, PIERCE2, PEX2, EIF2B1, CDC34, GDF5, CDYL, ABCB1, ZNF785, RASSF10, EP400P1, FBH1, AFAP1, SHLD1, APCDD1, TMC6, RPL41, MVD, PMPCA, ZNF766, HMGA2,
HPF1, SLC9A5, C2orf81, PDSS1, PPP2R3C, TASOR2, NMRAL1, GNG7, WDR31, ABCA7, ZNF827, ENPP1, DUS4L, PPP3CB, PLA2G4B, PQBP1, CCNT2, CCDC28B, MAPK3, RHPN1, BTC, LSM14A, ME2, RPP25L, CDS1,
RAB11FIP1, IVD, GFRA2, DOK3, CYP1A1, SH3BP2, POU6F1, GPATCH11, UBE2L6, CUTC, UNC80, KCTD5, EIF5, PISD, FBN3, ZNF423, SLC25A28, LRRN4, CTU2, CADPS, MARCKS, CABYR, OVCA2, ARHGAP24, ACTC1,
TNR, CCDC91, EDF1, RAPGEF1, CHURC1, ITSN2, NRAS, KIF5C, SENP7, TMEM215, ADAM22, XKR5, PLSCR1, PWWP2B, RBP1, AQR, ZNF765, INKA1, E2F3, WTIP, IRX3, GAL3ST4, C20orf141, SNX22, WSCD1,
EYA4, C11orf65, MTCP1, SYS1, DDX54, TSTD1, PSMB3, PYURF, SUN3, ARHGEF10, PUM1, POGLUT2, ATG101, LRRC15, SUGP1, TMEM150A, SLC2A8, MAMDC4, NEU1, LRFN4, DGKG, ZBED6, LSG1, TMEM107, SLC11A2,
EME2, RPP40, VWA7, ABCB8, POPDC1, DCHS2, IFI16, CRAMP1, PDXDC1, DNLZ, C1orf50, NCAM2, TXNRD2, KCNH1, PIGX, SELL, B3GAT3, FADS3, SLC66A1, SLC4A1AP, KIAA0408, EFHD1, NFE2L1, PUSL1, PLXNB1,
ELOA2, SLC16A14, NPAS4, BAALC, STAMBPL1, INPPL1, MIDN, TRIM35, HCFC2, ATRIP, TMEM53, USP44, STEAP3, HNMT, DGUOK, FOXL1, NDRG1, GRAP2, MCCC1, KRT18, BLZF1, EXOG, PCK2, LTB4R, CAMK1D,
TACC2, CORO7-PAM16, TRGV3, PTPN18, CDH26, BTN3A1, B3GALNT2, VPS4B, ZKSCAN2, ZNF595, FAHD2A, ZIC1, DRAM2, RNF166, LBX2, PFKFB2, ZYG11B, HMMR, WDR48, ELMO1, MRPL17, TPX2, AP5Z1, ATXN2L, PLD6,
ZFC3H1, UPK3A, ZBED11, ZDHHC5, CT45A1, GPBP1L1, PCID2, TRBV5-5, MAN2C1, CDH24, HMGB3, SGSH, SLC38A1, AKIP1, PIP4P2, AGAP2, LGI4, SLC38A7, LSMEM1, GRIA4, CSE1L, ZNF256, RIMS3, ARMH4, RPL7,
NDUFAF4, TAB1, PPP2R5D, PLEKHG4B, PRICKLE4, MAPK10, METTL26, BCS1L, BTBD17, SPSB2, NAT9, EVC, CLEC17A, CLMB, MXI1, IRX5, ZNF442, OTUD1, GNPTAB, PELI3, PPP4R1, PLEKHF1, SLC52A1, POLR3C, CA8,
NR2F2, SULF2, ZNF764, BMAL1, PDCD7, MRPS15, NATD1, TIAL1, SLIT1, TGS1, PDGFRA, RPGRIP1L, WWP1, SERPINF1, SLAMF8, MPHOSPH6, CHD2, NDUFB5, CPAMD8, CCDC14, VIPR1, LDAH, FBXL15, PPIG, CXXC5,
TGFB1I1, LSM6, TFF1, DDRGK1, ARHGAP19, KCNH6, DHDH, LHCGR, G6PD, C8orf48, NR0B1, SLC50A1, LITAF, DUSP22, TRBV12-4, SFMBT1, SAE1, TOM1L1, MCC, SIVA1, CLUH, HERC1, CHTF18, AKAP9, SNAPIN,
WWOX, EPHA8, CHSY1, SAMD13, MTRNR2L1, CHST15, FXR2, CFAP77, PLCXD2, SLC6A12, IL40, MTRES1, RTN4RL1, ALG1, NIP7, CHN2, CFAP210, C10orf90, EIF6, CCNA2, JUND, ZSCAN20, SERINC3, DPP8, DNAI4,
DDX59, BLTP1, PHF21B, DHRS2, MSI2, ANKRD31, RNF187, DUSP7, ADRB3, FASTKD1, PCOLCE, WBP1, CD58, SRRT, IK, PMM1, TMSB10, PPP1CA, SMTN, UQCC4, SIX5, SMARCD2, DRC3, AACS, ADCY8,
NSG2, ENOPH1, FZD4, DPYD, ITGB2, KLF7, BLVRA, STARD8, UQCC5, ATMIN, CDK20, KCTD3, SEC16B, LYSMD1, ZSWIM1, LRIG1, ADAM30, ANGPTL3, NCBP2, ATP6V1D, HORMAD1, ZRANB3, RDH10, CHKA, ZNF793,
RFLNA, SFXN3, DNMBP, RIC8B, TVP23A, SYT13, ZMYM4, CKS2, FBXO8, ODF2L, ATG4A, IGF1, CDK5R1, MED10, ADGRB3, NEK1, LRCH3, MNS1, MRPL3, AGBL5, ARPP19, FJX1, IMMT, MPP1, SLC4A10,
TLK2, PSMF1, FBXO38, RNF157, CCDC178, APOC3, MSL3, CACHD1, RCHY1, SEL1L, PBLD, KPNA4, AOC2, PHF13, RHOD, SANBR, ELOVL7, KHDC1, UBE2E2, SLC15A3, RASGRF2, PI4K2B, CLIP4, RAD54L, FAABTP,
SELENOM, ADSS1, CD80, ZMYM2, HRK, BCL9, ABCA8, RPL4, RGP1, ISOC1, EHD2, EGR4, C1RL, C12orf42, SECISBP2L, WDR44, GDI2, ZNF141, VAV1, VASP, DUSP15, NXNL2, SNCB, LRIG2, PAIP2,
OR12D3, DDIT3, CACUL1, UNC5A, TRAPPC10, RPLP2, KLHL8, CCNT1, HLCS, P3H1, TDRD3, MOGS, TMCC1, DDX21, TBC1D7, DAPK3, RPL27A, DDR1, MGST3, FKBP3, CHMP5, ERI3, F2R, IRF5, ARPC4-TTLL3,
PRMT1, PLXNB3, FYTTD1, APP, ORC1, ADAM15, PI4K2A, GTF3C2, PEX26, SHKBP1, IRF8, NCDN, CLDN1, CAND2, APOOL, GPATCH2L, ATP13A2, CTR9, LEMD3, TAF15, CDH6, NKX2-2, GON7, EIF2B5, ZMPSTE24,
DGKQ, PINK1, LYRM4, TRMT44, ATP2B1, RAB6A, MPST, MAPK1IP1L, GRK3, UBE3C, SYS1-DBNDD2, PHKA2, ANKRD9, MARCHF2, KLF14, POP7, RRP8, LPGAT1, ADAMTSL3, SCN2A, KAT14, VCF1, BPNT1, IL13RA2, DAAM1,
HOXC4, TBC1D20, MAP4K5, MRAS, FBXL12, TLCD3B, TPST1, SERPINE1, PCNP, COQ4, NAT16, PPP1R11, TINCR, PDK2, TMEM25, WDR4, BCL11B, CACNA2D1, TEFM, ELMOD3, S100A13, ADGRB2, BAZ2B, TADA2B, DAND5,
RCCD1, FAM13A, AASDHPPT, TRDMT1, MAP7, TBX10, PLAA, SPTLC2, FSD2, BMP6, CNOT6L, NME2, COL8A2, FIG4, PIN1, LRP1B, COBL, NAIF1, NT5C1A, PKP2, PLEKHB1, VTI1A, EAF1, ZNF8, ATN1,
KRTAP2-4, PSMB1, SNX19, HPS5, KCNA3, SERAC1, AKIRIN2, EMP2, TTC3, HSD11B2, AP4M1, MRPS30, TEX55, PLK3, RERE, ZNF630, TEX264, RPL24, CENPA, CRYZ, ZNF346, PHYHIPL, ABCB6, KLHL18, VCPKMT,
MDP1, RTL8B, PIGV, NDUFB11, OMA1, HMBS, HS3ST3A1, MFNG, EPO, BEST1, BNIP2, POLK, EEIG2, FANCB, KCNA2, S100A14, GAS2L3, JAK2, PPP1R15B, CENPC, PPP1R1C, UVRAG, TUT4, EMID1, MAGEA12,
PDGFRB, SLC20A1, PHF23, RRP15, LUC7L3, ENAH, SLC25A11, PINLYP, SEPTIN8, PLCH1, KRT7, LIMA1, SNRPA1, PSKH1, PRELID3B, UCP1, LARS2, SNORC, TSPAN9, ONECUT1, RITA1, ATP5F1B, ABCF1, ITCH, XPO7,
CYB5R1, GNPTG, NUDCD1, POLR2I, PTHLH, ONECUT2, CENPP, FBXO43, CCDC90B, TEX38, RSBN1, FAIM2, VAPA, SMDT1, PCDHA2, MAPK7, SDF2L1, P2RX5, ANKRD11, PROM1, SUCLA2, TRIB1, SNX9, CAP2, PIGG,
SRI, CACNA2D2, STUB1, RPL29, RO60, ALAS1, ARHGEF28, TXNL4A, PNMA8A, SNCAIP, TMEM51, SLC19A2, WDR81, DHX37, CCT8, ADAM8, RBM24, WDR87, C17orf58, HNRNPF, TXNDC11, ADH5, CREM, CCDC78, POLR2G,
SPG7, NDUFAB1, TBX2, SPAG4, GRAMD2B, COX6A1, CNTLN, AGL, NMNAT1, FUT1, BRD10, KCTD18, BRD2, DUSP23, TANC1, DRC4, DYNC1I2, RFC5, GPR180, CHSY3, NFXL1, PDZD7, NOL4, HIBCH, VNN1,
ADCY9, XPO6, VAV3, NOP53, GALNT12, LRRC41, NUP205, SARM1, TRMT112, TXNRD3, GEMIN2, NADK2, MRAP2, TCN2, ANXA1, TBC1D10B, LACTB, SLC25A5, KDM5B, CIMAP3, SCLT1, GABRA6, TACR2, COMMD9, LRRC56,
CDK5R2, ACP7, TUBB2A, ASGR1, SIRT7, DOCK7, PGM2L1, RCAN1, THAP5, ZNF691, FGF14, RAP1GAP2, ZNF510, PEDS1, PAH, NDNF, SIX1, LPIN2, PTCD2, ZNF554, DNAJC21, BAG2, AGO3, BAP1, HIRA,
GTF3C4, ZFAND6, EXOSC3, DIDO1, SPRTN, CARTPT, PLEKHF2, ZNF837, SLC1A5, ESRRA, NR3C2, PROC, XRRA1, ANKRD17, NINJ2, ARMH3, MLXIP, BTG2, BICDL1, STRN4, TRPV3, ASB12, MBD2, SP2, ANKRD13C-DT,
PSMC2, ZBTB21, RGMB, ZPBP2, GALNT7, GPRC5B, NBAS, KLRC2, JMJD4, ZNF10, HEBP1, CCZ1, NDRG3, ZDHHC6, ZNF573, TTC1, LRRC37A3, RP2, CAPN2, GKAP1, C20orf96, XPO4, PCOLCE2, SAAL1, KMO,
ATP5MC3, ZNF329, PFN2, UMOD, ARL6, CSTF3, KDF1, HBP1, C3orf36, H2BC3, BAZ2A, ARHGEF9, QARS1, GEM, TRIM46, TTF2, DYNC2H1, LFNG, CELF1, MSN, LAMTOR1, CD74, FAAP24, ZNF302, CPLANE1,
LSM2, USP53, NABP2, LAPTM4B, PCBD1, LRP8, VPS13D, PI4KA, DVL2, CNOT12, THAP10, RAE1, PRSS51, NIPSNAP3A, PRKCSH, SLC6A7, GRM8, ZKSCAN5, ZNF575, MAP3K3, CYP27A1, MYCBP, ZNF738, SLC27A4, TRMO,
DDX19B, TRGV2, DNM2, ALDH7A1, ATP2C2, ELOVL1, NUDT13, LAMC3, MAGOH, MSTO1, ZNF160, SERTAD4, MON1B, ALKBH8, SACK1G, HERC6, CAGE1, NSUN6, PREB, CMTR2, ATP6V1C2, OTX1, GAL3ST2, LZTFL1, MAN2B1,
PARP14, MTPN, C15orf61, HMGCLL1, PMM2, RNASEL, ARHGEF7, CALB2, IRAK1BP1, RXYLT1, CFAP251, CIZ1, PARD3B, TRIM47, MCOLN3, SLFN5, EIF2D, CLK3, PGBD1, MRPL18, NPPC, TRIP4, BLOC1S1, MYO18B, ZNF568,
RPS7, RPL7L1, KIF11, GRID1, CCM2L, POLR3B, BTBD3, C10orf55, HMBOX1, STAT3, PCDHA4, GSS, ADD1, KRT10-AS1, ISG20, NBEAL1, TNKS, MED24, RNPEPL1, CRYBG1, MSX1, SYDE1, ICA1L, NPPB, FXR1,
ITGB6, PRH1, MFHAS1, LTC4S, NUDT4, MT-ND3, KCNJ12, PSME1, SGF29, NELL2, GPM6A, SMYD5, FAM174B, CIMIP2C, TAPBPL, ADAMTSL4, ENO3, RCOR2, ARHGAP30, TNRC6C, TMX4, PARK7, FRS2, VRK1, ARFGAP1,
HEXB, BET1, RFFL, TBC1D9, MPND, MGAT5, SENP3, MICALL2, KCNJ3, SUPT3H, RAD23B, LCN15, PTGFRN, ACAP3, WARS1, PLAC9, TOP3A, RGL4, PHF24, RBM42, AEBP1, SMO, DUSP12, SSBP1, CALCOCO1,
HOXA1, C1orf74, PCDHGC3, TEX48, SMARCC2, ZNF814, GAN, CAPN14, TPD52L1, WRAP73, CMTM8, EXOSC1, PBX4, BOK, MTURN, ZDHHC24, GMEB1, ARSK, PCYOX1L, RASGRP4, HLTF, MRGPRF, TRAFD1, LRCOL1, PPP1R42,
TADA3, HEBP2, MRPL10, PRPF18, JMJD8, ARGLU1, ATG2A, POLR1E, CAV1, EPHB3, ADCK2, HIVEP2, MON1A, H3-4, PAFAH1B2, STOM, TMEM205, EDEM2, PPIA, SLC35F3, IKZF3, PIK3C2B, ATF4, ERLIN2, AQP6,
POLR1A, STXBP4, CGB2, FOXL2, TCFL5, CXorf38, GARS1, TIGD6, TBC1D30, RNF152, MCM7, GABARAPL2, FAM131C, SEMA3G, JPT1, STKLD1, MTMR14, DUSP13B, NTHL1, PRPSAP1, VSIG1, CAST, EML1, PGM1, PLPPR2,
APPL1, VAX2, ADGRA1, N4BP3, RASSF1, LNX2, ABR, UGT2B17, COL8A1, CYB5R4, PPP1R3F, KIF2A, RAB7A, TINAGL1, TRNAU1AP, MROH1, ANP32B, MTMR4, CAPG, CPEB2, ZFHX4, GEMIN7, TMEM212, TNS2, DYNLT2B,
PAX2, ADRB1, RAB8B, WDR35, RNF146, VPS51, ETFRF1, CYP4B1, FUT5, NOCT, PSD3, KDM5D, IGLV3-19, CCDC122, SLC7A6, UBE2S, PAFAH1B1, RSPO3, ADRA1B, SMPD1, PSRC1, NUP54, MTFP1, TAGLN2, PARP6,
CALB1, RABL3, LYN, SLC26A4, WDR46, PSMD10, SRL, IFT140, SEC31A, CFAP43, TMEM192, SRSF5, S1PR5, HSD17B1, BAZ1A, ITGB1BP1, ZBBX, STT3B, ATPAF2, PRKAR2A, HMGCR, NDE1, ARHGAP29, EPHX1, SPINDOC,
ALG12, LDHA, FERMT1, ZFYVE21, NUP42, SDHAF3, MPHOSPH8, MAN2A1, SEC14L1, PRKAB1, NDUFB6, SLC35C1, NDUFS2, RUNDC3B, CYP26C1, ID1, CFAP300, TRIAP1, LRRC2, CKLF-CMTM1, ZDHHC11, TMEM181, PPM1F, FOXO3, RPS15,
IL6, DNAAF11, GNPNAT1, FRY, CPLX1, DUT, DNAAF5, TMEM255A, CAMKMT, FOXC2, PAX5, TBP, QTMAN, ZNF438, BMPR1A, RAI14, GPHRB, TOMM40, COPG1, ZNF77, PRRG2, SLC39A6, NT5C2, MSANTD3, LGALSL,
DUSP28, ZNF718, ANGPTL6, CREG2, SLC44A1, CLTB, RIOX1, RNF41, NFRKB, TOR1AIP1, CAPRIN2, RBFOX3, PBX2, SPTSSB, ERI2, PCSK4, FLYWCH1, PITPNC1, BCAS2, VPS25, CTNND2, LCORL, ADA, HSD3B7, DDB1,
FICD, YRDC, RPL18A, PPAT, CR2, BTBD8, ZNF746, ELAVL4, ANKS3, JUP, GNG10, DNAI3, EPN2, SIAH2, EDDM13, INSRR, FARP2, RLF, FAM89B, TAF2, POLD1, DNPH1, AP3B2, RNF220, DDX51,
CLPB, CIBAR1, MORC3, GLUD1, CCDC180, DCTD, ZNF487, ZNF713, BBS12, GLRA2, E4F1, NDOR1, GAPDH, KBTBD2, ARL16, RAB11FIP2, LAMC2, MCTP1, VPS26A, HTR1A, LRIF1, ATP10D, MFSD11, EMC9, CTBS,
FECH, TMEM144, CACNA1D, ELOB, MEGF8, NBPF15, FAM131A, MCAT, CLCN2, ATP6V1A, SLC38A6, POLM, PRR4, INSIG1, NOBOX, GLT8D1, SNX4, TBC1D1, RNF130, ZSCAN25, CGRRF1, POLG2, KCNIP4, RPL39L, VCPIP1,
CORO7, INCENP, MRPL27, ESD, POU2AF3, H2AC4, DYRK3, PCDHGB7, TP53I3, CFAP276, SYT1, PSMC5, PPA2, PRKG1, KLHDC9, CENATAC, RPAIN, GSDMA, BCL7C, CKB, PPIB, NTN4, MT-ND6, HSPE1, RTL9,
GH2, UXT, RAB24, SUFU, APOA2, ZFP91, VSTM2B, OVOL2, GCDH, WASHC2A, TBC1D2, FBXW5, NCKAP5L, CCAR2, HIGD2B, TFB1M, NPR3, RYR3, SBNO1, KANTR, TNFSF12, NBL1, ETFBKMT, DYNC1H1, PLRG1,
SMG1, ATP1A3, ATP13A1, CYBA, NPW, CADM3, CCL3, EXOSC4, FAR1, SYPL2, CCNJL, RNF150, SYNJ1, PABIR1, EGFL8, GRID2, GTSE1, ETS2, TSC22D3, TNPO2, C21orf58, ERO1A, LRP5L, MNMIP1, DNAJC6,
CRISPLD1, SMPD2, NGRN, DNAJA3, C17orf113, GLRX5, RPS27L, PHF6, VPS72, FAM162A, WDR25, DOLPP1, PRTG, MED25, HAX1, UAP1, GALM, GLIS2, FAM171A2, CELF4, LAMTOR4, CDHR3, LAYN, PCLO, DBI,
SURF2, PPWD1, MFAP3, HAND2, ZNF700, SGMS1, SCTR, YLPM1, POC5, PALLD, AK9, ATAD3A, WDR45B, EIF1B, SH2D6, GLG1, SLC9A9, PCBP2, SOX6, CFAP206, PTGR1, HTR1B, RET, NEURL4, TAF1D,
SRP19, PPM1L, MED16, BIRC5, PKNOX1, TRAPPC2, NARS2, MCUR1, ANKRD52, CBLN1, MAP1A, SQOR, RBM23, HNRNPAB, WDR43, SYN2, BRD3, NME9, AKR1B10, NRDC, PPFIBP1, PSMD11, LSM7, NFKBIA, NOC2L,
ZNF774, SH3BP1, CTDSP1, MLLT6, UPF2, IGLV1-44, LSP1, PCDHGA4, LRRFIP1, REEP4, FILIP1L, FAM187A, SLC6A14, ARMC12, ZGLP1, SYNE4, SLC35B4, TAMALIN, SMIM13, PCDHA8, GNL3, CNOT2, OR11L1, SPACA9, HPCAL4,
ZNF197, METTL21A, BMPR1B, CD14, TES, ZNF781, GLRA3, DNAJC18, SPSB4, POLR2J, ZBED8L, PAPLN, SMN1, SPAG5, PHETA2, SLFNL1, MYCL, CLSPN, ATAD2, RASGRP2, WWP2, VAPB, ATF2, HIKESHI, WDR54,
ASB6, ZHX1, RCOR1, SAP130, RTF1, KCNK13, ERBB3, IKZF1, ABTB2, ZNF865, RASAL2, ANKRD36C, SPATA24, ZNF446, LGMN, WRAP53, MLNR, DNTTIP1, GAL3ST3, PCDHA3, GIN1, GNAO1, KNG1, RNF180, ZNF140,
NMU, SNX18, FHOD3, FUT7, FBXO17, RCL1, CYCS, DDX47, SYTL3, GADD45A, ZNF846, CAPN5, HMOX1, LAMB2, PCM1, TTBK2, OTOG, SEC22B, C1QL2, PRDM10, IPMK, NCK2, RNF43, MILR1, SMYD2,
PIM1, CC2D1B, HGFAC, NFATC4, C1orf35, CTNS, ABCD1, LZTS3, ARHGAP1, ZNF417, ALKAL2, HDAC6, PTGES3L, FITM2, RHOQ, TP53RK, TAGLN, BRI3, TBC1D8B, KCNIP1, FSTL4, PPP2R1A, USO1, NUP85, AGPAT4,
NOP9, SPTB, ARL2BP, SSR2, UNC5C, DPEP2, RNF2, POLR3E, NAPG, PTBP3, CCDC148, IARS2, ISOC2, DHX33, GJB1, OBI1, CADM1, CRACR2A, DHX40, AGO4, TBPL1, APOBEC3G, KANSL2, TREML2, ANKS1B,
B9D2, GIPC2, PROCA1, WDR91, C8orf58, KMT2B, LAMC1, MS4A7, STX2, PCCB, PSMC1, PRKAA2, RTN4R, TOP3B, GALNT8, FRMD3, CCNL2, VPS8, ADM2, RNF11, CCDC116, SUPT7L, KRIT1, EGLN2, ZNF582,
CALY, VAC14, CDK5RAP2, CEP192, EPN3, LINGO1, ATP7A, POMT1, YY1AP1, LRRC8D, PCSK1, FLYWCH2, BORCS7-ASMT, C12orf60, IL10RB, PICK1, ALOX5AP, VSTM4, BLM, PLEKHA2, ENO1, ADAM29, SIRT4, TIMM23B, AAGAB,
TFRC, FARSA, MOB1B, SEMA3A, ZDHHC21, ACTR2, AHNAK, HINT1, CD99L2, KDELR1, PARP8, ZNF337, DLEC1, GNG2, ZC3H15, RTCA, SASS6, COL21A1, OXLD1, PML, CGGBP1, KNOP1, NMRK1, MARCHF1, SPIN1,
ARL5A, AARS1, KHDRBS2, PLCB1, NEURL2, GEMIN6, DKFZp434P228, IGF2, SH3RF3, MAP3K6, THOP1, IL4R, ZFAT, SNAI2, RHOBTB3, PRR5L, SFI1, MRPL34, SPTBN5, ICAM3, AP2A1, TLR3, SCGB1D2, GLIPR1L2, PHAX,
H2AZ1, ATF7IP, PEX39, RNF26, ARRDC2, ZNF567, MMRN1, AZGP1, GALNT6, TRIM23, SLC39A2, NCBP2L, CRTAP, TNPO3, APOL2, TRAJ49, CEP170, ZNF436, P4HB, KRT20, H2AX, MAN1A2, BCL2L12, ZNF646, SKA3,
MED12L, TWNK, RDX, TMEM132D, C4BPB, KCNA1, TMTC2, MYO5A, ARHGEF2, OPRD1, HEY2, SLMAP, RPL8, SNX25, RHEB, JAKMIP2, MRPL47, CLK2, IGLV3-32, PGK1, MYDGF, PPIL3, C2CD4A, JPH2, SPPL2B,
MPC2, FLNB, SLC25A19, YWHAZ, COL4A2, KIFC1, CYP26A1, DYRK4, TRAJ33, PFDN6, CGN, CLDN3, PURA, ZNF235, CNR1, CTIF, GLO1, SALL3, CCT5, CD81, IZUMO4, SPTAN1, ZNF559, TCF19, STX7,
ZNF132, COA1, TGFBR2, SYK, PIP4P1, CFAP97D1, DERL2, USE1, KBTBD11, RBM25, POLR3H, EXD3, SEC61A1, IGLV1-47, AANAT, N4BP1, ITM2C, TRAV8-1, IST1, SGTA, NAGS, DOC2A, ABCA4, CTPS2, ZNF367,
TMEM250, GPN2, HNRNPH2, AASDH, ADPRHL1, SLC9D1, ZC3H10, CEP164, KPNA2, TNIK, TPPP, TRABD, HNRNPDL, BCORL1, ZDHHC23, CEP76, SIKE1, ZNF232, TINF2, MCCC2, ZNF550, FGD2, KLHL13, PTGER3, RAB12,
FOXO6, IGLV1-40, CD109, RPL13, SLAIN1, FHL1, ACSL4, DCD, ATF7, CDR2L, EBF3, APOA1, KRTCAP3, KCNJ6, ZNF821, ZBTB7A, B3GALT4, FA2H, PSMD6, PRMT5, SPPL3, KAT6B, APH1B, CYRIB, LRRC46,
AP1M1, RCOR3, CD99, ATR, NFIL3, ALKBH4, NKX2-6, RNLS, ERMN, TNFRSF10D, ZNF283, MARCHF6, KIF23, GXYLT2, USP33, PLPP3, TCF7L2, DNAJC27, ADAP1, HOOK3, PKIA, PROKR1, ZNF225, ATP6V1E2, VSIG10,
SOBP, PPFIBP2, ZCCHC7, KCTD9, CSTF1, ZNF335, OSMR, CHRM3, MUCL1, DYRK1B, GM2A, TBC1D2B, PNKP, ITSN1, GID8, DSCC1, CCDC62, CCDC33, CAPN13, DNM3, AGO1, RPS13, KTI12, RAB33B, SYF2,
ADGRV1, MGAT4A, LRRTM3, STK32C, HEYL, TIPE2, DISC1, ALDH18A1, ABI2, MIS18BP1, ANKRD13A, DNAJB2, HRCT1, NTF3, KATNB1, C1orf94, KDM8, MAP1LC3A, RBM17, JARID2, RPL22, CDC50A, TSPAN12, CBX4, CLTCL1,
RHEX, FOXL2NB, GTF2B, UBN1, CATSPER4, NAA35, COPS6, CST9, FAM117B, DIP2B, SUPT4H1, DHX57, DNAH2, ALG5, KNL1, ELAC2, MPC1, CAMKK2, SIPA1, ABHD14A, VAV2, SLBP, ATG16L1, PEAK1, UQCRB,
FAM219B, TSSC4, MSL2, INPP5K, YY1, KIAA0319L, TXNDC17, PADI2, CERS4, DHTKD1, LCAT, CACNA2D4, CEBPA, FSIP2, ADAM33, DNAJB11, ENDOD1, TOMM6, ASIC1, IGHV3-35, ATP5MF-PTCD1, TSR2, CRNKL1, ZNF747, CLDND1,
NFKBIZ, KLF5, GALK2, C8orf88, NOX4, IL20, SAG, UQCRC1, CDH20, PACSIN3, SCNM1, NPC1L1, AADAT, LIPT1, RCE1, EIF4E1B, USP31, GP1BB, MDC1, KIAA1671, AHCY, GNPAT, IKBKB, BRD7, FAM107B,
SLC1A4, SLCO1B3, BTF3, H2BC9, SLC25A39, SLC9A7, CPNE8, TMEM256, ZNF845, BRAT1, CAMTA1, KAZN, ANKMY1, TACR1, GCLM, LYPD2, CNTD1, ZMAT3, BTBD6, SMOC2, TBL2, HOXC9, VLDLR, ADCYAP1R1, TRBV29-1,
BAG5, KCNIP3, TECR, DOK6, TMOD2, CCDC42, COX14, GREM1, YOD1, CRCP, MYO10, BMERB1, YIPF5, NLGN1, ABI1, MAN2B2, NECAP2, HYCC1, ZNRF3, TRIM27, PSTPIP2, P4HTM, GK, RAPGEF3, B3GALNT1,
IER2, TACC1, SLFN12, CCDC93, VTN, SCUBE1, TMEM102, MRPS6, APBB1IP, GOLGA1, PDIA6, ZMYND8, MEX3A, STRA6, NKIRAS2, MPP7, ZSCAN5A, SDC2, CDC25A, COL18A1, DCPH1, ULBP1, ABCB10, NKD2, RAB14,
GTF3C5, PSME3, NHEJ1, KIAA1191, RBM41, ARL6IP5, IGFBP6, M1AP, PLG, BSCL2, TRMT13, FAM241B, OGDH, DXO, SNX7, H2BC21, GMDS, NIN, CRYL1, MIA3, ANKUB1, FASTKD4, ZBTB38, INPP5F, EDC4,
PRXL2B, GIMAP5, ZC3H7A, MRI1, ZNF622, MLH1, GOLGA7, HMGCS1, COX11, RNF25, DELE1, RPS4Y1, PCDHGB1, ZNF16, TLNRD1, THBS3, TAP1, MMAB, ABLIM2, HGS, FABP5, GDPD1, MRPL48, AK2, PRLR,
DMD, TRAPPC8, CRTAM, NNT, LYPD6, ADGRF3, P2RX6, PSMD5, OBSL1, LGR6, PRRT4, MSH3, IFRD1, ZNF300, NR4A2, IPO11, MAP3K14, AGR2, PPM1G, PLXNA4, F7, POLQ, FAM20B, RBPJL, CEP250
